regulation of cytokine-mediated signaling pathway (GO:0001959)
Rattus norvegicus, miEAA, GO Annotations indirect mature

microRNAs (1):
rno-miR-146a-5p
